Organism: Homo sapiens
Source: miEAA, MNDR precursor

microRNAs (12):
- hsa-mir-203a
- hsa-mir-371a
- hsa-mir-124-3
- hsa-mir-486-1
- hsa-mir-451a
- hsa-mir-124-2
- hsa-mir-151a
- hsa-mir-1972-1
- hsa-mir-1184-1
- hsa-mir-509-1
- hsa-mir-664a
- hsa-mir-663a

microRNA set: Coronary Artery Disease
